Organism: Gallus gallus
Source: miEAA, miRBase Seed family mature

microRNAs (1):
gga-miR-7446-5p

microRNA set: GCCAUGU
